# achromatopsia

Organism: Caenorhabditis elegans
Source: Alliance of Genome Resources disease annotations
Evidence codes: IEA electronic annotation

A color blindness that is characterized by a congenital cone color vision disorder, the inability to perceive color and to achieve satisfactory visual acuity at high light levels has material basis in autosomal recessive inheritance.

Associated genes (7):
- cng-2 (Cyclic nucleotide-binding domain-containing protein): implicated via orthology, IEA based on CNGA3 (Hsa)
- cng-3 (Cyclic nucleotide-binding domain-containing protein): implicated via orthology, IEA based on CNGA3 (Hsa)
- tax-4 (Cyclic nucleotide-gated channel): implicated via orthology, IEA based on CNGA3 (Hsa)
- tax-2 (Cyclic nucleotide-binding domain-containing protein): implicated via orthology, IEA based on CNGB3 (Hsa)
- che-6 (Cyclic nucleotide-binding domain-containing protein): implicated via orthology, IEA based on CNGA3 (Hsa)
- cng-1 (Cyclic nucleotide-binding domain-containing protein): implicated via orthology, IEA based on CNGA3 (Hsa)
- gpa-16 (Guanine nucleotide-binding protein alpha-16 subunit): implicated via orthology, IEA based on Gnat2 (Mmu), gnat2 (Dre)

Further genes annotated to more specific terms (3):
atf-6, F57C9.6, gpa-4

Identifier: DOID:13911
Synonyms: ACHM; monochromatism
Parent terms: is a color blindness
Child terms with annotated genes: blue cone monochromacy (1); achromatopsia 2 (5); achromatopsia 3 (1); achromatopsia 7 (1); achromatopsia 4 (2)
